Organism: Ovis aries
Source: singleCellBase
Tissue: Testicle

Markers, PMID 33197070 (4):
ACRV1, ACTL7B, CELF3, YPEL4

Cell type: Spermatids, Testicle
Subtypes: Round spermatids
Papers: Characterization of sheep spermatogenesis through single-cell RNA sequencing
